LaoR iModulon
Pseudomonas aeruginosa PAO1, iModulonDB, dataset precise411

Regulator: MvaT or LaoR
Function: Oxidation of Long-Chain Alcohols
Category: Carbon Source Utilization
Overlap with the known regulon: precision 14%, recall 62%
Method: independent component analysis of an RNA expression compendium
Expression variance explained: 0.43%

Member genes:
- PA0050: hypothetical protein
- PA0311: hypothetical protein
- PA0348: hypothetical protein
- PA0349: hypothetical protein
- PA0364: oxidoreductase [Amino acid transport and metabolism]
- PA0365: hypothetical protein [Function unknown]
- PA0366: coniferyl aldehyde dehydrogenase [Energy production and conversion]
- PA0730: (R)-3-hydroxydecanoyl-ACP:CoA transacylase [Lipid transport and metabolism]
- PA0738: hypothetical protein [Function unknown]
- PA0829: hydrolase [Lipid transport and metabolism]
- PA0830: hypothetical protein [Function unknown]
- PA1127: oxidoreductase [Energy production and conversion]
- alkB2 (PA1525): alkane-1 monooxygenase [Lipid transport and metabolism]
- PA1542: hypothetical protein [Function unknown]
- PA1761: hypothetical protein
- PA1764: hypothetical protein [Lipid transport and metabolism]
- cupA1 (PA2128): fimbrial subunit CupA1 [Cell motility]
- cupA5 (PA2132): chaperone CupA5 [Cell motility]
- alkB1 (PA2574): alkane-1 monooxygenase [Lipid transport and metabolism]
- PA2768: hypothetical protein
- lipA (PA2862): lactonizing lipase [Function unknown]
- lipH (PA2863): lipase chaperone [Post-translational modification, protein turnover,and chaperones]
- PA2929: hypothetical protein [Amino acid transport and metabolism]
- PA3323: hypothetical protein [Amino acid transport and metabolism]
- PA3324: short-chain dehydrogenase [Function unknown]
- PA3518: hypothetical protein [Coenzyme transport and metabolism]
- PA4142: secretion protein [Cell wall/membrane/envelope biogenesis]
- PA4143: toxin transporter [Defense mechanisms]
- PA4144: hypothetical protein [Cell wall/membrane/envelope biogenesis]
- PA4437: hypothetical protein
- PA4589: hypothetical protein [Lipid transport and metabolism]
- pra (PA4590): protein activator
- PA4680: hypothetical protein
- PA4681: hypothetical protein
- PA4682: hypothetical protein
- lipC (PA4813): lipase LipC [Function unknown]
- PA5383: hypothetical protein [Function unknown]
